Lamellipodium membrane
Homo sapiens, Enrichr library Jensen COMPARTMENTS

Set type: proteins located in a subcellular compartment
Resource: http://compartments.jensenlab.org/

Genes (18):
- ANTXR1 (ANTXR cell adhesion molecule 1)
- APC2 (APC regulator of Wnt signaling pathway 2)
- CFL1 (cofilin 1)
- CSPG4 (chondroitin sulfate proteoglycan 4)
- EPHA2 (EPH receptor A2)
- FAP (fibroblast activation protein alpha)
- FERMT2 (FERM domain containing kindlin 2)
- ITGAV (integrin subunit alpha V)
- ITGB3 (integrin subunit beta 3)
- KCNA2 (potassium voltage-gated channel subfamily A member 2)
- NCKAP1 (NCK associated protein 1)
- PDPN (podoplanin)
- PDXP (pyridoxal phosphatase)
- PIEZO1 (piezo type mechanosensitive ion channel component 1 (Er blood group))
- PLEK2 (pleckstrin 2)
- SLC39A6 (solute carrier family 39 member 6)
- SYNE2 (spectrin repeat containing nuclear envelope protein 2)
- VASP (vasodilator stimulated phosphoprotein)
